Set: GOCC_C_FIBER
Species: Mus musculus
Database: MSigDB 2026.2.Mm, GO cellular component
Description: C-fiber
Exact source: GO:0044299

Members (5):
Prph, Scn11a, Scn10a, Ccl2, Il10ra
